# GO0022824 transmitter gated ion channel activity

Organism: Homo sapiens
Source: miEAA, miRWalk GO mature

microRNAs (1):
- hsa-miR-335-5p
